Organism: Homo sapiens
Source: miEAA, MNDR precursor

microRNAs (141):
hsa-let-7a-1, hsa-let-7a-2, hsa-let-7a-3, hsa-let-7f-1, hsa-let-7f-2, hsa-mir-1-1, hsa-mir-1-2, hsa-mir-101-1, hsa-mir-101-2, hsa-mir-103a-1, hsa-mir-103a-2, hsa-mir-103b-1, hsa-mir-103b-2, hsa-mir-105-1, hsa-mir-105-2, hsa-mir-1184-1, hsa-mir-1233-1, hsa-mir-1233-2, hsa-mir-124-1, hsa-mir-124-2, hsa-mir-124-3, hsa-mir-125b-1, hsa-mir-125b-2, hsa-mir-128-1, hsa-mir-128-2,
hsa-mir-1285-1, hsa-mir-1285-2, hsa-mir-129-1, hsa-mir-129-2, hsa-mir-1302-1, hsa-mir-1302-2, hsa-mir-1302-3, hsa-mir-1302-4, hsa-mir-1302-5, hsa-mir-1302-6, hsa-mir-1302-7, hsa-mir-1302-8, hsa-mir-133a-1, hsa-mir-133a-2, hsa-mir-135a-1, hsa-mir-135a-2, hsa-mir-138-1, hsa-mir-138-2, hsa-mir-151a, hsa-mir-153-1, hsa-mir-153-2, hsa-mir-16-1, hsa-mir-16-2, hsa-mir-181a-1, hsa-mir-181a-2,
hsa-mir-181b-1, hsa-mir-181b-2, hsa-mir-194-1, hsa-mir-194-2, hsa-mir-196a-1, hsa-mir-196a-2, hsa-mir-1972-1, hsa-mir-199a-1, hsa-mir-199a-2, hsa-mir-19b-1, hsa-mir-19b-2, hsa-mir-203a, hsa-mir-218-1, hsa-mir-218-2, hsa-mir-24-1, hsa-mir-24-2, hsa-mir-26a-1, hsa-mir-26a-2, hsa-mir-29b-1, hsa-mir-29b-2, hsa-mir-30c-1, hsa-mir-30c-2, hsa-mir-3130-1, hsa-mir-3130-2, hsa-mir-3179-1,
hsa-mir-3179-2, hsa-mir-3179-3, hsa-mir-320b-1, hsa-mir-320b-2, hsa-mir-320c-1, hsa-mir-320c-2, hsa-mir-320d-1, hsa-mir-320d-2, hsa-mir-329-1, hsa-mir-329-2, hsa-mir-371a, hsa-mir-376a-1, hsa-mir-376a-2, hsa-mir-378d-1, hsa-mir-378d-2, hsa-mir-450a-1, hsa-mir-450a-2, hsa-mir-451a, hsa-mir-486-1, hsa-mir-509-1, hsa-mir-509-2, hsa-mir-509-3, hsa-mir-512-1, hsa-mir-512-2, hsa-mir-513a-1,
hsa-mir-513a-2, hsa-mir-514a-1, hsa-mir-514a-2, hsa-mir-514a-3, hsa-mir-515-1, hsa-mir-515-2, hsa-mir-516a-1, hsa-mir-516a-2, hsa-mir-516b-1, hsa-mir-516b-2, hsa-mir-518a-1, hsa-mir-518a-2, hsa-mir-519a-1, hsa-mir-519a-2, hsa-mir-521-1, hsa-mir-521-2, hsa-mir-526a-1, hsa-mir-526a-2, hsa-mir-548a-1, hsa-mir-548a-2, hsa-mir-548a-3, hsa-mir-548d-1, hsa-mir-548d-2, hsa-mir-550a-1, hsa-mir-550a-2,
hsa-mir-550a-3, hsa-mir-550b-1, hsa-mir-550b-2, hsa-mir-663a, hsa-mir-664a, hsa-mir-7-1, hsa-mir-7-2, hsa-mir-7-3, hsa-mir-9-1, hsa-mir-9-2, hsa-mir-9-3, hsa-mir-92a-1, hsa-mir-92a-2, hsa-mir-941-1, hsa-mir-941-3, hsa-mir-941-4

microRNA set: Lymphoma Extranodal NK-T-Cell
